GSK579289A
Homo sapiens, DSigDB

Evidence: kinase inhibitor profiling, GSK panel

Targets (2):
- NEK9 (NIMA related kinase 9): 2.79% of control activity at 1uM
- PLK1 (polo like kinase 1): 4.36% of control activity at 0.1uM; 3.23% of control activity at 1uM
